protein binding (part 2 of 61)
Homo sapiens, Gene Ontology annotations

Binding to a protein.

Identifier: GO:0005515
Synonyms: protein amino acid binding
Parent terms: is a binding
Child terms with annotated genes: SNARE binding (98); opsonin binding (21); complement binding (25); farnesylated protein binding (1); G-protein alpha-subunit binding (31); fibronectin binding (29); p53 binding (71); opsin binding (5); dystroglycan binding (12); signaling receptor binding (1356); calmodulin binding (123); lamin binding (17); profilin binding (12); beta-catenin binding (105); cytoskeletal protein binding (962); transcription factor binding (592); Wnt-protein binding (31); growth factor binding (128); enzyme binding (2112); protein domain specific binding (603); cytokine binding (142); clathrin binding (47); cyclin binding (32); hemoglobin binding (9); GTP-dependent protein binding (24); beta-2-microglobulin binding (11); kininogen binding (2); heat shock protein binding (133); translation initiation factor binding (33); G-protein beta-subunit binding (24); G-protein gamma-subunit binding (2); haptoglobin binding (2); ubiquitin-like protein binding (112); copper-dependent protein binding (2); GTPase activating protein binding (12); apolipoprotein binding (18); very-low-density lipoprotein particle binding (5); inhibin binding (4); nodal binding (6); co-receptor binding (13); histone binding (172); identical protein binding (2226); X11-like protein binding (1); ATP-dependent protein binding (7); SMC family protein binding (1); laminin binding (25); proteoglycan binding (40); angiostatin binding (4); phosphatidylinositol 3-kinase binding (27); insulin binding (5); insulin receptor substrate binding (13); transmembrane transporter binding (148); S100 protein binding (14); alpha-catenin binding (11); gamma-catenin binding (12); dynein light chain binding (9); dynein heavy chain binding (14); dynein intermediate chain binding (37); TRAIL binding (5); SMAD binding (79)
Aspect: molecular function
Further genes annotated only to more specific terms: 1014
Evidence codes: IDA direct assay; IMP mutant phenotype; IPI physical interaction; ISS sequence or structural similarity; TAS traceable author statement

Genes annotated directly, continued:
- BTBD6: enables, IPI with CUL3 PMID:32296183; IPI with TCEA2 PMID:32296183; IPI with NFKBIB PMID:32296183; IPI with NTAQ1 PMID:32296183; 2 more
- CIDEB: enables, IPI with UniProtKB:P27958-PRO_0000037572 (occurs in host cell perinuclear region of cytoplasm) PMID:12595532; IPI with MVB12A PMID:28514442; IPI with SDHAF1 PMID:32296183; IPI with HIGD1C PMID:32296183; 66 more
- CFAP44: enables, IPI with GADD45G PMID:32296183
- KDM1A: enables, IPI with IMMT PMID:16169070; IPI with RCOR1 PMID:16956976; IPI with CDC5L PMID:17043677; IPI with H3-4 PMID:17537733; 125 more
- TCAF1: enables, IPI with SF3B4 PMID:16189514; IPI with SF3B4 PMID:21516116; IPI with IKZF3 PMID:21516116; IPI with ZNF263 PMID:25416956; 40 more
- HAL: enables, IPI with RPS19BP1 PMID:33961781; IPI with RPS19BP1 PMID:40205054
- IFNA2: enables, IPI with IFNAR2 PMID:21854986; IPI with TIMMDC1 PMID:32296183; IPI with IFNAR2 PMID:7759950
- SLITRK5: enables, IPI with UniProtKB:A0A087WZT3 PMID:32296183; IPI with CLCNKA PMID:32296183
- ZBTB2: enables, IPI with SP1 PMID:25609694; IPI with RASSF8 PMID:28514442; IPI with SUV39H1 PMID:32296183; IPI with MOS PMID:32296183; 24 more
- ERVK-6: enables, IPI with XPO1 PMID:10557333; IPI with XPO1, RAN PMID:10557333; IPI with ZBTB16 PMID:10980608; IPI with XPO1 PMID:11000203
- NECTIN2: enables, IPI with MDFI PMID:16189514; IPI with TIGIT PMID:19011627; IPI with CD226 PMID:21982860; IPI with TIGIT PMID:21982860; 36 more
- MYOCD: enables, IPI with SRF PMID:12397177; IPI with MRTFA PMID:14970199; IPI with GOPC PMID:25416956; IPI with GOPC PMID:31515488
- TMCC3: enables, IPI with TMCC1 PMID:24454821; IPI with TEX28 PMID:28514442; IPI with TEX28 PMID:32296183; IPI with TEX28 PMID:33961781; 1 more
- UBR3: enables, IPI with KIRREL1 PMID:33961781; IPI with KIRREL1 PMID:40205054
- DDIT4 (DNA damage inducible transcript 4): enables, IPI with SLC3A2 PMID:32814053; IPI with PECAM1 PMID:32814053; IPI with VHL PMID:32814053; IPI with KLF3 PMID:32814053; 7 more
- PPA2: enables, IPI with HTT PMID:32814053
- MAN1C1: enables, IPI with FARS2 PMID:32296183; IPI with MYG1 PMID:32296183
- NKAP: enables, IPI with HDAC3 PMID:19409814; IPI with CIRSR PMID:19409814; IPI with PRPF3 PMID:22365833; IPI with PRPF40A PMID:22365833; 12 more
- HNRNPUL1: enables, IPI with BRD7 PMID:12489984; IPI with UniProtKB:Q82506 PMID:17267598; IPI with WWP2 PMID:21516116; IPI with HNRNPF PMID:22365833; 24 more
- AKR1C4: enables, IPI with AKR1C3 PMID:28514442; IPI with PLXDC2 PMID:28514442; IPI with AKR1C3 PMID:33961781; IPI with PLXDC2 PMID:33961781
- CLEC4D: enables, IPI with CLEC6A PMID:23911656; IPI with ACTN2 PMID:25910212; IPI with ANKRD46 PMID:32296183; IPI with JAGN1 PMID:32296183; 1 more
- WDR45B: enables, IPI with RB1CC1 PMID:28561066; IPI with UniProtKB:Q9ESK9 PMID:28561066; IPI with UniProtKB:P0DTC2 (occurs in cytosol) PMID:34504087
- NAA30: enables, IPI with NAA35 PMID:19398576; IPI with NAA35 PMID:33961781; IPI with NAA35 PMID:40205054
- PKIA: enables, IPI with XPO1 PMID:20485264; IPI with UniProtKB:P30822 PMID:20485264; IPI with UniProtKB:Q6P5F9 PMID:20972448; IPI with PRC1 PMID:32296183; 5 more
- C6orf120 (chromosome 6 open reading frame 120): enables, IPI with ERLIN1 PMID:28514442; IPI with ERLIN1 PMID:33961781
- ABR: enables, IPI with DLG4 PMID:20962234
- CENPQ: enables, IPI with CENPU PMID:26496610; IPI with SNX2 PMID:32296183; IPI with ATF2 PMID:32296183; IPI with CCDC6 PMID:32296183; 11 more
- SVBP: enables, IPI with VASH1 PMID:29146869; IPI with VASH2 PMID:29146869; IPI with VASH1 PMID:31171830; IPI with VASH1 PMID:31235910; 3 more
- AP1S1: enables, IPI with PICK1 PMID:32296183; IPI with PECAM1 PMID:32814053; IPI with TGFBR2 PMID:32814053
- B2M: enables, IPI with CD1B PMID:12118248; IPI with CD1A PMID:12833155; IPI with CD1B PMID:14764708; IPI with CD1A PMID:15723809; 16 more
- APOA1: enables, IPI with APP PMID:11297421; IPI with NAXE PMID:11991719; IPI with ABCA1 PMID:12084722; IPI with ABCA1 (occurs in plasma membrane; occurs in cell surface) PMID:12084722; 20 more
- WFDC6: enables, IPI with KRT31 PMID:32296183; IPI with UniProtKB:Q6FHY5 PMID:32296183
- CEP97: enables, IPI with CCP110 PMID:17719545; IPI with CCP110 PMID:18694559; IPI with CEP76 PMID:19460342; IPI with CCP110 PMID:21620453; 12 more
- PIK3R1 (phosphoinositide-3-kinase regulatory subunit 1): enables, IPI with INSR PMID:10500481; IPI with ERBB3 PMID:10572067; IPI with UniProtKB:P35570 PMID:10660596; IPI with PDGFRB PMID:10752619; 226 more
- RBM4B: enables, IPI with CNNM4 PMID:15840172; IPI with SMYD1 PMID:23455924; IPI with DZIP3 PMID:25416956; IPI with HNRNPUL1 PMID:25416956; 6 more
- TEX12: enables, IPI with MSGN1 PMID:32296183; IPI with OIP5 PMID:32296183; IPI with COX5B PMID:32296183; IPI with CCNC PMID:32296183; 26 more
- SLC22A6: enables, IPI with APPBP2 PMID:16189514; IPI with APPBP2 PMID:19060904
- CCDC70: enables, IPI with GOLGA2 PMID:25416956; IPI with FAM9B PMID:25416956; IPI with FATE1 PMID:25416956; IPI with FATE1 PMID:31515488; 10 more
- PDIA2: enables, IPI with NCK1 PMID:17474147; IPI with KRTAP12-1 PMID:32296183; IPI with KRTAP6-1 PMID:32296183
- CBLN1: enables, IPI with GRID2, NRXN1 PMID:27418511; IPI with UniProtKB:Q61627 PMID:27418511
- SPG21: enables, IPI with PRPS1 PMID:16189514; IPI with TRAF2 PMID:16189514; IPI with AKIRIN2 PMID:16189514; IPI with CTPS2 PMID:16189514; 202 more
- ZBTB39: enables, IPI with PLK4 PMID:32296183; IPI with KDM1A PMID:32296183; IPI with DRC4 PMID:32296183; IPI with AQP1 PMID:32296183; 7 more
- ADGRD1: enables, IPI with PRAF2 PMID:32296183
- ZFAND2B: enables, IPI with DAZAP2 PMID:16189514; IPI with DAZAP2 PMID:19060904; IPI with UniProtKB:G3V162 PMID:25416956; IPI with DAZAP2 PMID:25416956; 6 more
- APBB1IP: enables, IPI with TRIM9 PMID:22084112; IPI with ZDHHC17 PMID:24705354; IPI with TLX3 PMID:32296183; IPI with BAG6 PMID:32296183
- DYNLL1: enables, IPI with TXNDC17 PMID:14607844; IPI with ESR1 PMID:15891768; IPI with WWC1 PMID:16684779; IPI with RACK1 PMID:18420585; 90 more
- MTHFR: enables, IPI with SMPD2 PMID:28514442; IPI with SMPD2 PMID:33961781
- XIRP1: enables, IPI with VASP (occurs in intercalated disc) PMID:16631741; IPI with FLNC (occurs in intercalated disc) PMID:16631741; IPI with NEBL PMID:23985323; IPI with NEB PMID:23985323
- SLC24A1: enables, IPI with NCK1 PMID:17474147
- POU2F1: enables, IPI with HCFC1 PMID:10629049; IPI with SP1 PMID:10976766; IPI with UniProtKB:P06537 PMID:11997177; IPI with UniProtKB:P19091 PMID:11997177; 21 more
- HDAC1: enables, IPI with UniProtKB:P62805 PMID:10220385; IPI with RBBP4 (occurs in histone deacetylase complex) PMID:10220385; IPI with CHD4 (occurs in heterochromatin; occurs in nucleus; occurs in histone deacetylase complex) PMID:10220385; IPI with SIN3A (occurs in histone deacetylase complex) PMID:10220385; 254 more
- RNF38: enables, IPI with CYSRT1 PMID:32296183; IPI with KRTAP10-8 PMID:32296183; IPI with LASP1 PMID:32296183; IPI with KRTAP21-2 PMID:32296183; 12 more
- ZNF774: enables, IPI with LDOC1 PMID:25416956; IPI with RBM11 PMID:25416956; IPI with GOLGA2 PMID:25416956; IPI with BEGAIN PMID:25416956; 85 more
- RPS12: enables, IPI with RPS10 (occurs in nucleus) PMID:30021884; IPI with HTT PMID:32814053; IPI with RPS10 (occurs in nucleus) PMID:33961781
- RBMS1: enables, IPI with POLA1 PMID:10869558; IPI with TFCP2 PMID:25416956
- SLC30A8: enables, IPI with UniProtKB:P08563-PRO_0000041304 PMID:24955142; IPI with CREB3L1 PMID:25416956; IPI with CREB3L1 PMID:25910212; IPI with LEUTX PMID:32296183; 74 more
- BIRC6: enables, IPI with RNF41 PMID:14765125; IPI with HTRA2 PMID:15200957; IPI with DIABLO PMID:15200957; IPI with EXOC3 PMID:18329369; 12 more
- RAB11FIP2 (RAB11 family interacting protein 2): enables, IPI with RAB11FIP4 PMID:12470645; IPI with RAB11A PMID:16905101; IPI with RAB11A PMID:17082457; IPI with NPC1L1 PMID:19542231; 25 more
- RDM1: enables, IPI with MRFAP1L1 PMID:25416956; IPI with CNTF PMID:32296183; IPI with RAD52 PMID:32296183; IPI with CCDC57 PMID:32296183; 1 more
- CLRN1: enables, IPI with C2CD2L PMID:32296183; IPI with MGST3 PMID:32296183; IPI with SEC22B PMID:32296183; IPI with ITGAM PMID:32296183; 22 more
- INTS10: enables, IPI with POLR2A PMID:16239144; IPI with INTS14 (occurs in nucleus) PMID:24981860; IPI with INTS14 (occurs in nucleus) PMID:26496610; IPI with INTS14 (occurs in nucleus) PMID:28514442; 6 more
- NADK: enables, IPI with YWHAZ PMID:15161933; IPI with LNX1 PMID:16189514; IPI with SDCBP PMID:25416956; IPI with YWHAZ PMID:28514442; 7 more
- XKR4: enables, IPI with XRCC4 PMID:33725486
- OPN1LW (opsin 1, long wave sensitive): enables, IPI with UniProtKB:A5PKU2 PMID:32296183; IPI with NRM PMID:32296183
- RGPD5: enables, IPI with RAN PMID:21988832; IPI with RAN PMID:28514442; IPI with DISC1 PMID:31413325; IPI with RAN PMID:33961781; 2 more
- NCSTN: enables, IPI with PSEN1 PMID:12297508; IPI with PSEN2 PMID:12297508; IPI with APH1A PMID:12297508; IPI with PSENEN PMID:15322109; 13 more
- RHNO1: enables, IPI with UBE2N PMID:21659603; IPI with TOPBP1 PMID:21659603; IPI with RAD9A PMID:21659603; IPI with RAD18 PMID:21659603; 12 more
- RNF220: enables, IPI with UBE2E3 PMID:19549727; IPI with CTNNB1 PMID:25266658; IPI with USP7 PMID:25266658; IPI with UBE2E3 PMID:28514442; 7 more
- PLEKHA3: enables, IPI with VAPB PMID:30659099; IPI with SACM1L PMID:30659099; IPI with VAPA PMID:30659099; IPI with SH2B2 PMID:32296183; 6 more
- MYBPC2 (myosin binding protein C2): enables, IPI with MYBPC1 PMID:23414517; IPI with TTN PMID:23414517; IPI with UniProtKB:Q8IVP1 PMID:32814053
- CTBP2: enables, IPI with TGIF1 PMID:16189514; IPI with RAI2 PMID:16189514; IPI with WIZ PMID:16702210; IPI with HIC1 PMID:19486893; 101 more
- RBX1: enables, IPI with CUL1 (occurs in ubiquitin ligase complex) PMID:11961546; IPI with CUL1 (occurs in ubiquitin ligase complex) PMID:12504026; IPI with CUL1 (occurs in ubiquitin ligase complex) PMID:12609982; IPI with CUL4B (occurs in nucleus; occurs in ubiquitin ligase complex) PMID:12609982; 52 more
- GPR171: enables, IPI with RAMP1 (occurs in plasma membrane) PMID:39083597; IPI with RAMP2 (occurs in plasma membrane) PMID:39083597; IPI with RAMP3 (occurs in plasma membrane) PMID:39083597
- MVK: enables, IPI with POT1 PMID:21044950; IPI with RNF141 PMID:32296183
- MAP3K6: enables, IPI with YWHAG PMID:19935702; IPI with YWHAG PMID:28514442; IPI with SFN PMID:32707033; IPI with YWHAG PMID:33961781; 2 more
- PIWIL2: enables, IPI with BMAL1 PMID:28903391; IPI with CLOCK PMID:28903391
- NDUFAF2: enables, IPI with SMIM1 PMID:32296183; IPI with CYB5B PMID:32296183; IPI with LAT PMID:32296183; IPI with SEC22B PMID:32296183; 8 more
- PLCL2: enables, IPI with PPP1CA PMID:15231748; IPI with MTHFS PMID:28514442; IPI with PPP1CA PMID:28514442; IPI with HRAS PMID:32814053; 4 more
- EXO1: enables, IPI with MSH2 PMID:10856833; IPI with MSH3 PMID:11427529; IPI with MLH1 PMID:11427529; IPI with MSH2 PMID:11427529; 12 more
- PARP9: enables, IPI with DTX3L PMID:16809771; IPI with PARP1 PMID:23230272; IPI with DTX3L PMID:23230272; IPI with STAT1, DTX3L PMID:26479788; 3 more
- IFIH1: enables, IPI with MAVS PMID:16127453; IPI with RNF125 PMID:17460044; IPI with IKBKE PMID:17600090; IPI with IKBKE, TKFC, MAVS PMID:17600090; 28 more
- MLDHR (mitochondrial lactate dehydrogenase regulator): enables, IPI with LDHA PMID:33406399; IPI with LDHB PMID:33406399
- ADAM19: enables, IPI with UniProtKB:Q7SIH1 PMID:11162584; IPI with APP PMID:17112471; IPI with TSPOAP1 PMID:25825872; IPI with SH3PXD2A PMID:25825872; 2 more
- PRDX3: enables, IPI with MAP3K13 PMID:12492477; IPI with RPS6KC1 PMID:15750338; IPI with FANCG PMID:17060495; IPI with TNNI3K PMID:18205602; 8 more
- PROC: enables, IPI with MMP15 PMID:15248212; IPI with CYSRT1 PMID:32296183
- FAT3: enables, IPI with MPDZ PMID:36115835; IPI with DLG4 PMID:36115835; IPI with TJP1 PMID:36115835; IPI with DLG1 PMID:36115835; 13 more
- REPS1: enables, IPI with ITSN1 PMID:20946875; IPI with NUMB PMID:23211419; IPI with UniProtKB:Q9QZS3-1 PMID:23211419; IPI with UniProtKB:Q9QZS3-2 PMID:23211419; 7 more
- MAT2A: enables, IPI with MAT2B PMID:10644686; IPI with MAT2B PMID:25075345; IPI with MAT2B PMID:25416956; IPI with MAT1A PMID:28514442; 23 more
- FRMPD1: enables, IPI with GPSM1 PMID:18566450; IPI with GPSM2 PMID:22074847; IPI with MAGEA6 PMID:25416956; IPI with SCRIB PMID:30126976; 29 more
- ZNF440: enables, IPI with MDFI PMID:16189514; IPI with TRAF1 PMID:21516116; IPI with MDFI PMID:21516116; IPI with KRTAP10-9 PMID:25416956; 32 more
- PYURF: enables, IPI with COQ5 (occurs in mitochondrion) PMID:35614220; IPI with NDUFAF5 (occurs in mitochondrion) PMID:35614220
- MPZL1: enables, IPI with PTPN11 PMID:10681522; IPI with MFF PMID:32296183; IPI with PTPN11 PMID:33961781; IPI with PTPN11 PMID:9792637
- RELT: enables, IPI with UniProtKB:Q9Z1W9 PMID:16530727; IPI with PLSCR1 PMID:22052202
- PARP15: enables, IPI with PARP14 PMID:23473667; IPI with NRM PMID:32296183
- UBQLN2: enables, IPI with RNF11 PMID:15231748; IPI with RAD23A PMID:17098253; IPI with EPN2 PMID:18199683; IPI with EPS15 PMID:18199683; 254 more
- ELK3: enables, IPI with NCK1 PMID:17474147; IPI with PIK3R1 PMID:17474147; IPI with PIK3R1 PMID:25416956; IPI with CRK PMID:26871637; 5 more
- HNRNPDL: enables, IPI with SF1 PMID:26420826; IPI with HNRNPA2B1 (occurs in nucleus) PMID:30021884; IPI with HNRNPD (occurs in nucleus) PMID:30021884; IPI with SNRPC PMID:32296183; 5 more
- CDK11A: enables, IPI with HSP90AB1 PMID:22939624; IPI with CHEK2 PMID:23178491; IPI with HSP90AB1 PMID:33961781
- TLCD3A: enables, IPI with SLC3A2 PMID:12270127; IPI with GGT7 PMID:12270127
- FGF14 (fibroblast growth factor 14): enables, IPI with SCN8A PMID:22364545; IPI with SCN8A PMID:25659151; IPI with SCN8A PMID:26900580; IPI with MAOB PMID:32296183; 15 more
- LGALS1: enables, IPI with PTPRC PMID:10369126; IPI with SUSD2 PMID:23131994; IPI with KDR PMID:24529377; IPI with CD6 PMID:24945728; 11 more
- SEL1L: enables, IPI with OS9 PMID:18264092; IPI with ERLEC1 PMID:18264092; IPI with HSPA5 PMID:18502753; IPI with SYVN1 PMID:18502753; 22 more
- RPAIN: enables, IPI with RAD51B PMID:32296183
- MAN2B2: enables, IPI with KCNK5 PMID:32296183; IPI with CPLX4 PMID:32296183; IPI with CISD2 PMID:32296183; IPI with GPX8 PMID:32296183; 5 more
- MAPK12: enables, IPI with PKN1 PMID:12761180; IPI with UniProtKB:Q91Y80 PMID:15158451; IPI with GCH1 (occurs in astrocyte) PMID:19294699; IPI with SCRIB PMID:24550280; 31 more
- KCNG3: enables, IPI with KCNB1 PMID:11852086
- KAT7: enables, IPI with AR PMID:10930412; IPI with VIM PMID:15383276; IPI with BARD1 PMID:15383276; IPI with CEP126 PMID:15383276; 11 more
- HHIP: enables, IPI with SHH PMID:19561609; IPI with DHH PMID:19561611; IPI with UniProtKB:Q62226 PMID:19561611
- ANTXR1: enables, IPI with UniProtKB:P13423 (occurs in cell surface) PMID:14507921; IPI with LRP6 PMID:16564009; IPI with UniProtKB:P13423 PMID:16762926
- KMT5B: enables, IPI with UniProtKB:Q61026 PMID:19074285; IPI with TSPYL2 PMID:32296183
- AQP8 (aquaporin 8): enables, IPI with TMEM120B PMID:32296183; IPI with PLP2 PMID:32296183; IPI with STX12 PMID:32296183; IPI with PLPP6 PMID:32296183; 10 more
- RFX6: enables, IPI with RFX2 PMID:16189514; IPI with DTX2 PMID:16189514; IPI with RFX3 PMID:20148032; IPI with VPS37C PMID:25416956; 34 more
- TPRX1: enables, IPI with GOLGA6L9 PMID:32296183; IPI with FANCG PMID:32296183; IPI with OIP5 PMID:32296183; IPI with ATXN1 PMID:32296183; 10 more
- P4HA2 (prolyl 4-hydroxylase subunit alpha 2): enables, IPI with FHL3 PMID:25416956; IPI with P4HB (occurs in nucleus) PMID:30021884; IPI with P4HA1 (occurs in nucleus) PMID:30021884; IPI with DNM2 PMID:32814053; 6 more
- KRT6A: enables, IPI with TCHP PMID:15731013; IPI with KRT15 PMID:16189514; IPI with CCDC85B PMID:16189514; IPI with KRT13 PMID:25416956; 55 more
- FNTB: enables, IPI with FNTA PMID:11687658; IPI with FNTA PMID:12036349; IPI with FNTA PMID:12825937; IPI with FNTA PMID:15170324; 16 more
- RPL30: enables, IPI with PHF6 PMID:22720776; IPI with LRRK2 PMID:24725412; IPI with LRRK2 PMID:31046837
- NDN: enables, IPI with EID1 PMID:21364888; IPI with TP53 PMID:24722188; IPI with NEFL PMID:24722188; IPI with EID1 PMID:24722188; 11 more
- H1-4: enables, IPI with NCK1 PMID:17474147; IPI with L3MBTL1 PMID:17540172; IPI with FTSJ3 (occurs in nucleus) PMID:28514442; IPI with RPL14 (occurs in nucleus) PMID:30021884; 14 more
- PRDM5: enables, IPI with HDAC1 PMID:17636019; IPI with EHMT2 PMID:17636019; IPI with GFI1 PMID:17636019; IPI with TYK2 PMID:32296183; 6 more
- MOB2: enables, IPI with STK38L PMID:24366813; IPI with STK38 PMID:25852190; IPI with STK38L PMID:25852190; IPI with STK38L PMID:28514442; 15 more
- CAPN2 (calpain 2): enables, IPI with CAPNS1 PMID:10639123; IPI with CAPNS1 PMID:18519038; IPI with ZDHHC17 PMID:24705354; IPI with CAPNS1 PMID:28319173; 11 more
- NAPSA: enables, IPI with LCE1B PMID:32296183; IPI with LCE3A PMID:32296183
- PSMB5: enables, IPI with PSMB1 PMID:14733938; IPI with PSMB3 PMID:14733938; IPI with PSMB2 PMID:14733938; IPI with PSMB7 PMID:14733938; 32 more
- CLSPN: enables, IPI with FBXW11 PMID:16885022; IPI with BTRC PMID:16885022; IPI with CHEK1 PMID:16963448; IPI with FZR1 PMID:18662541; 4 more
- PLEKHA5: enables, IPI with ATXN1 PMID:16713569; IPI with ATN1 PMID:16713569; IPI with RBFOX1 PMID:16713569; IPI with PDZD11 PMID:25416956; 4 more
- DLX2: enables, IPI with GRN PMID:25416956
- PRRX1: enables, IPI with SUOX PMID:32296183; IPI with CINP PMID:32296183
- TMPRSS11D: enables, IPI with SGTA PMID:32296183
- CST7: enables, IPI with CTSC PMID:18256700
- RAD51B: enables, IPI with RAD51C PMID:11751635; IPI with RAD51D PMID:11751635; IPI with RAD51C PMID:11842113; IPI with RAD51D PMID:11842113; 13 more
- TRIP11: enables, IPI with COPS2 PMID:17438371; IPI with IFT20 PMID:19112494; IPI with RAB2A PMID:25473115; IPI with HNRNPCL2 (occurs in nucleus) PMID:30021884; 1 more
- ZNF229: enables, IPI with TPM2 PMID:32296183; IPI with CABP5 PMID:32296183
- ERBB2: enables, IPI with EGFR PMID:10572067; IPI with ERBB3 PMID:10572067; IPI with ERBB4 PMID:10572067; IPI with PIK3C2B PMID:10805725; 203 more
- ZNF835: enables, IPI with FSD2 PMID:32296183; IPI with GOLGA6L9 PMID:32296183; IPI with CYSRT1 PMID:32296183; IPI with POLR1C PMID:32296183; 61 more
- OFCC1: enables, IPI with KDM1A PMID:23455924; IPI with PRMT1 PMID:23455924; IPI with OPTN PMID:32814053
- SOX15 (SRY-box transcription factor 15): enables, IPI with BHLHE40 PMID:25416956; IPI with UniProtKB:Q96LI6 PMID:25416956
- ETFDH: enables, IPI with MYH7B PMID:32296183; IPI with GSC2 PMID:32296183; IPI with OTX1 PMID:32296183; IPI with KRTAP13-2 PMID:32296183; 3 more
- PTPRF: enables, IPI with LRFN4 PMID:32822567; IPI with LRFN5 PMID:32822567; IPI with IL1RAP PMID:32822567; IPI with LRFN1 PMID:32822567; 1 more
- SPRYD4: enables, IPI with ATP5MG PMID:27499296; IPI with EEF1B2 PMID:32296183
- FHIP1B: enables, IPI with REEP6 PMID:16189514; IPI with AKTIP PMID:18799622; IPI with AGTRAP PMID:25416956; IPI with REEP6 PMID:25416956; 2 more
- ADAMTS1: enables, IPI with KRTAP10-8 PMID:32296183; IPI with KRT40 PMID:32296183; IPI with UniProtKB:P0DTC8 PMID:32353859; IPI with PSMD9 PMID:32814053; 2 more
- EXOC3-AS1: enables, IPI with TRAF2 PMID:16189514; IPI with TRIP6 PMID:16189514; IPI with TRIM23 PMID:25416956; IPI with TRAF2 PMID:25416956; 3 more
- CYTH1: enables, IPI with CYTIP PMID:11867758; IPI with CYTIP PMID:28514442; IPI with INAVA PMID:28514442; IPI with CNKSR1 PMID:28514442; 24 more
- SEPTIN1: enables, IPI with AURKB (occurs in midbody) PMID:16179162; IPI with SEPTIN6 PMID:16189514; IPI with UniProtKB:Q4V8G5 PMID:17685441; IPI with AURKB (occurs in midbody) PMID:21988832; 32 more
- GIPR: enables, IPI with GCG PMID:17715056; IPI with GIP PMID:17715056; IPI with RAMP1 (occurs in plasma membrane) PMID:39083597; IPI with RAMP2 (occurs in plasma membrane) PMID:39083597; 1 more
- MACROH2A2 (macroH2A.2 histone): enables, IPI with UniProtKB:P0C6X7-PRO_0000037315 PMID:22046132; IPI with FAM133A PMID:32296183; IPI with UniProtKB:U3KQK0 PMID:32296183
- SNAP23: enables, IPI with STXBP3 PMID:12773094; IPI with STX11 PMID:16189514; IPI with SCGN PMID:16189514; IPI with NAPA PMID:16189514; 17 more
- CAVIN4 (caveolae associated protein 4): enables, IPI with CAVIN2, ADRA1A, ADRA1B, CAVIN1 PMID:24567387; IPI with CAV3 PMID:24567387; IPI with CAV3 PMID:26497963; IPI with BYSL PMID:32296183; 2 more
- ATXN7L3B: enables, IPI with ENY2 PMID:27601583; IPI with USP22 PMID:27601583
- PIH1D2: enables, IPI with GFAP PMID:25416956; IPI with KRTAP12-4 PMID:25416956; IPI with REL PMID:25416956; IPI with ITGB3BP PMID:25416956; 75 more
- COMMD3 (COMM domain containing 3): enables, IPI with COMMD1 PMID:15799966; IPI with CUL3 PMID:21778237; IPI with CUL4A PMID:21778237; IPI with CUL4B PMID:21778237; 50 more
- ELMOD3: enables, IPI with MAGEA6 PMID:25416956
- REG3A: enables, IPI with MDFI PMID:25416956
- AKAP14: enables, IPI with PRKAR2A, PRKACA PMID:12475942; IPI with PRKAR2B PMID:28514442; IPI with PRKAR2A PMID:32296183; IPI with PRKAR1B PMID:32296183; 5 more
- WRAP73: enables, IPI with NUDC PMID:25036637; IPI with SSX2IP (occurs in centrosome; occurs in centriolar satellite) PMID:26545777; IPI with SSX2IP (occurs in centrosome; occurs in centriolar satellite) PMID:26638075; IPI with UniProtKB:Q8VC66 (occurs in centriole) PMID:26675238; 4 more
- FLOT1: enables, IPI with ABCA1 PMID:15469992; IPI with APP PMID:16480949; IPI with FLOT2 (occurs in nucleus; occurs in uropod; occurs in endomembrane system; occurs in plasma membrane) PMID:17113085; IPI with KIF9 PMID:21119006; 12 more
- ALG14: enables, IPI with ALG13 PMID:36200043
- TNKS2: enables, IPI with CNOT12 PMID:11854288; IPI with HOXB2 PMID:12080061; IPI with TERF1 PMID:12080061; IPI with CACNA1S PMID:12080061; 43 more
- CCER1: enables, IPI with KRT31 PMID:25416956; IPI with KRT40 PMID:25416956; IPI with NOTCH2NLA PMID:25416956; IPI with NOTCH2NLA PMID:31515488; 7 more
- SIGLEC7: enables, IPI with SMIM1 PMID:32296183
- RPL14: enables, IPI with PHLDA1 PMID:11369516; IPI with LRRK2 PMID:24725412; IPI with RPL4 (occurs in nucleus) PMID:28514442; IPI with H1-4 (occurs in nucleus) PMID:30021884; 4 more
- ACTR8: enables, IPI with ACTR5 PMID:16230350; IPI with ACTR5 PMID:18163988; IPI with UCHL5 (occurs in nucleus) PMID:18922472; IPI with ACTR5 PMID:26496610; 2 more
- AARSD1: enables, IPI with MLF1 PMID:25036637; IPI with UniProtKB:Q96BE0 PMID:25036637; IPI with MLF1 PMID:28514442; IPI with ZNF185 PMID:32296183; 6 more
- FAM120A: enables, IPI with UPF1 PMID:33961781; IPI with UPF1 PMID:35271311
- GFI1B: enables, IPI with RUNX1T1 PMID:12874834; IPI with NELL2 PMID:16713569; IPI with CPAP PMID:16713569; IPI with JAG2 PMID:16713569
- EIF5A2: enables, IPI with DHPS PMID:14622290; IPI with DHPS PMID:16189514; IPI with SDCBP PMID:25416956; IPI with DHPS PMID:25416956; 8 more
- BOLA3: enables, IPI with GLRX5 PMID:27499296; IPI with GLRX5 PMID:27532772; IPI with NFU1 PMID:27532772; IPI with GLRX3 PMID:32296183; 8 more
- ITGA1: enables, IPI with COL16A1 PMID:16754661; IPI with UniProtKB:P04512 PMID:18587047
- POC1A: enables, IPI with POC1B PMID:23015594; IPI with NUDC PMID:25036637; IPI with NUDC PMID:26638075; IPI with SAXO6 PMID:28514442; 10 more
- SLCO6A1: enables, IPI with WFS1 PMID:32814053
- TMBIM4: enables, IPI with ITPR3 PMID:19553469
- TAC1: enables, IPI with GPNMB PMID:12609765; IPI with TACR2 PMID:23597562; IPI with TACR1 PMID:23597562
- LSM12: enables, IPI with LSM3 PMID:32296183; IPI with NTAQ1 PMID:32296183; IPI with LSM2 PMID:32296183
- ZNRF1: enables, IPI with UBE2D1 PMID:19549727; IPI with UBE2E1 PMID:19549727; IPI with UBE2D3 PMID:19549727; IPI with UBE2N PMID:19549727; 15 more
- BTF3: enables, IPI with ESR1 PMID:18025262; IPI with IFTAP PMID:18433331; IPI with TXLNA PMID:25416956; IPI with TXLNB PMID:25416956; 6 more
- SCAPER: enables, IPI with CDK2 PMID:17698606; IPI with TOR1A PMID:32814053; IPI with KLF11 PMID:32814053; IPI with GIPC1 PMID:32814053; 16 more
- MSMB: enables, IPI with SGTA PMID:25416956
- SETD9: enables, IPI with USO1 PMID:33961781
- IGHG1: enables, IPI with FCGR2B PMID:11567028; IPI with UniProtKB:P04488 PMID:16646632; IPI with FCGR1A PMID:25925696
- C3orf62: enables, IPI with TXNDC9 PMID:25416956; IPI with ING5 PMID:25416956; IPI with HAUS1 PMID:25416956; IPI with MRFAP1L1 PMID:25416956; 8 more
- MAD2L2 (mitotic arrest deficient 2 like 2): enables, IPI with ADAM10 PMID:10527948; IPI with UniProtKB:O35674 PMID:10527948; IPI with ADAM17 PMID:10527948; IPI with ADAM9 PMID:10527948; 55 more
- PRH1: enables, IPI with MUC7 PMID:16203048; IPI with FAM20C PMID:26091039
- RDH11: enables, IPI with UBAC1 PMID:28514442; IPI with SELENOF PMID:29410696; IPI with UBAC1 PMID:33961781
- TRMT11: enables, IPI with LHX4 PMID:32296183; IPI with DCDC2 PMID:32296183; IPI with TRMT112 (occurs in cytoplasm) PMID:33961781; IPI with TRMT112 PMID:34948388; 1 more
- STAU2: enables, IPI with EIF2AK2 PMID:21903422; IPI with DHX58 PMID:21903422; IPI with TRIM71 PMID:23125361; IPI with EIF2AK2 PMID:32707033; 1 more
- AGRN: enables, IPI with ATXN7 PMID:21078624; IPI with BOLL PMID:32296183; IPI with TEPSIN PMID:32296183; IPI with MAGED1 PMID:32296183; 1 more
- CRIPT: enables, IPI with UniProtKB:P31016 PMID:11937501; IPI with DLG4 PMID:11937501; IPI with UniProtKB:Q62936 PMID:11937501; IPI with DLG4 PMID:20018661; 22 more
- INCENP: enables, IPI with BIRC5 PMID:14610074; IPI with BIRC5 PMID:16239925; IPI with BIRC5 (occurs in spindle midzone; occurs in kinetochore) PMID:16239925; IPI with CDCA8 PMID:16239925; 30 more
- POLR3GL: enables, IPI with POLR3C PMID:20154270; IPI with POLR3F PMID:20154270; IPI with POLR3C PMID:21358628; IPI with CCND3 PMID:25416956; 19 more
- MYBPC3: enables, IPI with PDE4DIP (occurs in sarcomere) PMID:21569246
- PHF24: enables, IPI with THBD PMID:32296183; IPI with GNAI3 PMID:32296183; IPI with PFDN5 PMID:32296183; IPI with ZNF552 PMID:32296183; 1 more
- GNA11: enables, IPI with RGS22 (occurs in testis) PMID:18703424
- SPTLC2: enables, IPI with SPTLC1 PMID:19416851; IPI with SPTLC1 PMID:33558762; IPI with SPTLC1 PMID:35271311
- DAW1: enables, IPI with UniProtKB:Q9DB07 PMID:18852297
- HOXD4: enables, IPI with PBX4 PMID:32296183; IPI with FANCL PMID:32296183
- BIRC2: enables, IPI with CASP7 PMID:11084335; IPI with CASP9 PMID:11084335; IPI with HTRA2 PMID:11583623; IPI with TRAF2 PMID:11907583; 81 more
- SKIC2: enables, IPI with CACNB3 PMID:32296183; IPI with PRKAA2 PMID:32296183; IPI with ANGEL1 PMID:40441874
- PPAT: enables, IPI with NUDT5 PMID:28514442; IPI with NUDT5 PMID:33961781
- CYC1: enables, IPI with HTT PMID:17500595; IPI with UQCRB PMID:28514442; IPI with HTT PMID:32814053; IPI with PDCD2 PMID:32814053; 2 more
- FSD2 (fibronectin type III and SPRY domain containing 2): enables, IPI with FAM107A PMID:25416956; IPI with ESD PMID:25416956; IPI with ZNF20 PMID:25416956; IPI with PSMB4 PMID:25416956; 111 more
- TMEM234: enables, IPI with CREB3L1 PMID:25416956; IPI with TMEM218 PMID:32296183; IPI with CXCL9 PMID:32296183; IPI with SMAGP PMID:32296183; 11 more
- PFKM: enables, IPI with ATP6V0A4 PMID:12649290; IPI with PFKL PMID:21988832; IPI with SIAH1 PMID:25416956; IPI with TEAD1 PMID:25796446; 23 more
- CFHR3: enables, IPI with CRP PMID:20042240; IPI with CRP PMID:28533443
- GYPA: enables, IPI with SLC4A1 (occurs in endoplasmic reticulum; occurs in intracellular anatomical structure; occurs in cell surface) PMID:19438409; IPI with SLC4A1 (occurs in endoplasmic reticulum; occurs in intracellular anatomical structure; occurs in cell surface) PMID:23219802; IPI with UniProtKB:Q8IBE8 PMID:24297912; IPI with UniProtKB:Q9N9G9 PMID:24297912; 31 more
- TGM5: enables, IPI with UniProtKB:P47929 PMID:32296183; IPI with GRB7 PMID:32296183; IPI with KANK2 PMID:32296183; IPI with LARP4 PMID:32296183; 5 more
- HAND1: enables, IPI with CREBBP PMID:16043483; IPI with TCF3 PMID:32296183; IPI with KRTAP10-6 PMID:32296183; IPI with TCF12 PMID:32296183; 4 more
- ETV5: enables, IPI with ZMYM5 PMID:17126306; IPI with COP1 PMID:33961781; IPI with COP1 PMID:35140242
- GTF2H1: enables, IPI with XPC PMID:10734143; IPI with TP53 PMID:16793543; IPI with GTF2E1 PMID:18160537; IPI with TP53 PMID:18354501; 18 more
- HDLBP: enables, IPI with CTCF (occurs in nucleus) PMID:24725430; IPI with RAD51 PMID:33941620
- GRK4 (G protein-coupled receptor kinase 4): enables, IPI with GRK6 PMID:32707033; IPI with GRK6 PMID:33961781
- SH3YL1: enables, IPI with GFAP PMID:16189514; IPI with VPS37B PMID:21516116; IPI with ZBTB7B PMID:25416956; IPI with GFAP PMID:25416956; 6 more
- FAM177A1 (family with sequence similarity 177 member A1): enables, IPI with SGPL1 PMID:32296183; IPI with AQP6 PMID:32296183; IPI with JAGN1 PMID:32296183; IPI with FATE1 PMID:32296183; 7 more
- NEURL1B: enables, IPI with UniProtKB:Q61483, UniProtKB:Q9JI71 PMID:19723503
- CENPB: enables, IPI with CSNK2B PMID:21900206; IPI with CSNK2B PMID:35271311; IPI with CSNK2B PMID:40205054
- PSAT1: enables, IPI with CDH1 PMID:32814053; IPI with CALR PMID:32814053; IPI with DLST PMID:32814053; IPI with NEK7 PMID:32814053
- PRKAR2B: enables, IPI with PRKACA PMID:17148597; IPI with PRKAR2A, GSK3B, GSKIP PMID:20007971; IPI with PRKAR2A, GSKIP PMID:20007971; IPI with PRKACA PMID:23455922; 26 more
- BMP15: enables, IPI with DCAF6 PMID:33961781
- TRIM37: enables, IPI with TRAF5 PMID:11279055; IPI with TRAF3 PMID:11279055; IPI with TANK PMID:11279055; IPI with TRAF4 PMID:11279055; 48 more
- DYRK1B: enables, IPI with HNF1A PMID:11980910; IPI with MAP2K3 PMID:11980910; IPI with PCBD2 PMID:11980910; IPI with HNF1A PMID:14500717; 23 more
- ORC1: enables, IPI with SKP2 (occurs in origin recognition complex) PMID:11931757; IPI with ORC2 (occurs in nucleus; occurs in origin recognition complex) PMID:11931757; IPI with ORC5 PMID:15232106; IPI with ORC2 (occurs in nucleus; occurs in origin recognition complex) PMID:15232106; 15 more
- EZH1: enables, IPI with EED PMID:20211142; IPI with EED PMID:24981860; IPI with EED PMID:27705803; IPI with EED PMID:32296183; 24 more
- TATDN1: enables, IPI with UniProtKB:P27958-PRO_0000037566 PMID:15846844
- AGPAT3: enables, IPI with ABHD16A PMID:32296183; IPI with MPP1 PMID:32296183; IPI with BNIP2 PMID:32296183; IPI with AQP6 PMID:32296183; 13 more
- LCLAT1: enables, IPI with LNX1 PMID:25416956; IPI with GOPC PMID:25416956; IPI with PICK1 PMID:32296183
- RAB2A: enables, IPI with GOLGA2 PMID:16189514; IPI with GARIN6 PMID:16189514; IPI with TBC1D20 PMID:17684057; IPI with STAMBPL1 PMID:21516116; 29 more
- ELF3: enables, IPI with TBP PMID:10391676; IPI with POU2F3 PMID:12624109; IPI with XRCC6 PMID:15075319; IPI with XRCC5 PMID:15075319; 5 more
- MAN1A1: enables, IPI with EPO PMID:33961781
- ARL16: enables, IPI with RIGI PMID:21233210; IPI with PDE6D PMID:25416956; IPI with AMPH PMID:25416956; IPI with GOLGA2 PMID:25416956; 24 more
- PARD3: enables, IPI with UniProtKB:Q9JK83 PMID:10934474; IPI with PARD6A PMID:11257119; IPI with PRKCI PMID:14676191; IPI with DCAF7 PMID:14676191; 79 more
